Compounds and their targets, Probes & Drugs
Organism: Homo sapiens
Each line gives the genes, then the name.

IMPA1 (biochemical pActivity 8.0); MAPT (biochemical pActivity 5.72) -> PD232140
IMPA1 (biochemical pActivity 8.0); THRB (biochemical pActivity 7.25) -> PD233473
IMPA1 (biochemical pActivity 8.1); AMPC (biochemical pActivity 4.05) -> PD229205
IMPA1 (biochemical pActivity 8.15) -> PD226985
IMPA1 (biochemical pActivity 8.35); MAPT (biochemical pActivity 6.4) -> PD226277
IMPA1 (biochemical pActivity 8.35); RECQL (biochemical pActivity 6.75); AMPC (biochemical pActivity 5.65) -> PD230584
IMPA1 (inhibitor; drug target) -> LITHIUM CITRATE
IMPA1 (inhibitor; drug target); GSK3A (inhibitor) -> LITHIUM CARBONATE
IMPDH1 (biochemical pActivity 4.21); IMPDH2 (biochemical pActivity 4.21); PPAT (inhibitor) -> PD041621
IMPDH1 (biochemical pActivity 4.27); IMPDH2 (biochemical pActivity 4.27) -> PD243625
IMPDH1 (biochemical pActivity 4.5); IMPDH2 (biochemical pActivity 4.5) -> PD243163
IMPDH1 (biochemical pActivity 4.72); IMPDH2 (biochemical pActivity 4.72) -> PD181446
IMPDH1 (biochemical pActivity 4.74); IMPDH2 (biochemical pActivity 5.4) -> MYCOPHENOLIC BIS(SULFONAMIDE)
IMPDH1 (biochemical pActivity 5.99); IMPDH2 (biochemical pActivity 7.03) -> PD081382
IMPDH1 (biochemical pActivity 6.48); IMPDH2 (biochemical pActivity 6.6) -> C2-MAD
IMPDH1 (biochemical pActivity 6.98); IMPDH2 (biochemical pActivity 6.98) -> TIAZOFURIN ADENINE DINUCLEOTIDE
IMPDH1 (biochemical pActivity 7.05) -> PD081263
IMPDH1 (biochemical pActivity 7.08) -> PD084805
IMPDH1 (biochemical pActivity 7.34) -> PD084376
IMPDH1 (covalent; biochemical pActivity 5.95); IMPDH2 (biochemical pActivity 5.96) -> PD135898
IMPDH1 (inhibitor) -> TARIBAVIRIN
IMPDH1 (inhibitor) -> tiazofurine
IMPDH1 (inhibitor; drug target); IMPDH2 (inhibitor; drug target) -> AVN-944
IMPDH2 (biochemical pActivity 4.64); CYP2A6 (biochemical pActivity 4.53) -> Indole-3-carboxaldehyde
IMPDH2 (biochemical pActivity 4.81) -> PD180872
IMPDH2 (biochemical pActivity 5.12) -> PD179601
IMPDH2 (biochemical pActivity 5.21) -> PD181024
IMPDH2 (biochemical pActivity 5.23) -> PD181023
IMPDH2 (biochemical pActivity 5.63) -> PD181047
IMPDH2 (biochemical pActivity 5.66) -> PD187321
IMPDH2 (biochemical pActivity 5.85); IMPDH1 (biochemical pActivity 5.82) -> Methyl mycophenolate
IMPDH2 (biochemical pActivity 5.96) -> PD179592
IMPDH2 (biochemical pActivity 6.17) -> PD178909
IMPDH2 (biochemical pActivity 6.2) -> PD181044
IMPDH2 (biochemical pActivity 6.22) -> PD180366
IMPDH2 (biochemical pActivity 6.23) -> PD185223
IMPDH2 (biochemical pActivity 6.28) -> PD181045
IMPDH2 (biochemical pActivity 6.3) -> PD182968
IMPDH2 (biochemical pActivity 6.34) -> PD182990
IMPDH2 (biochemical pActivity 6.38) -> PD180547
